Gene set: Insulin-resistant acanthosis nigricans type A
Species: Homo sapiens
Database: Enrichr library Rare Diseases GeneRIF ARCHS4 Predictions
Set type: genes associated with a disease
Resource: https://www.ncbi.nlm.nih.gov/gene/about-generif

Genes (199):
ABLIM3 ACACB ACADVL ACO1 ACTN1 ACTN4 ADAMTSL1 ADCYAP1 ADIPOQ AFAP1 AFF4 AKAP1 ANGPTL2 ANKRD52 ANO6 AOC3 AQP7 ARFGEF2 ARHGAP35 ASPH ATP2B4 ATRN BCAR1 BOK C14orf180
CAPN2 CARD10 CAST CAV1 CAV2 CAVIN1 CCND1 CD151 CDC42BPB CDC42EP1 CHRDL1 CIDEC CLMP CNOT12 CRIM1 CRTAP CYB5R3 DDR2 DLST ECM2 EFEMP2 EHD2 EIF4G1 EMP1 EPAS1
EPB41L2 EVC EXT1 FBN1 FILIP1L FKBP10 FKBP9 FLII FLNA FLNB FN1 FNDC3B FRMD6 FSTL3 FYCO1 FZD4 G0S2 GBF1 GNG12 GNS GPAM GPD1 GPIHBP1 GSN H6PD
HDLBP HEG1 HSPB6 INF2 ITGA3 ITGA7 ITGB1 ITGB5 ITPR3 ITPRIPL2 KANK2 KIF13A KIF1C KIFC3 KIRREL1 LAMA4 LAMB1 LAMB2 LAMC1 LAMP1 LEP LGALS1 LGALS3BP LIMA1 LIPE
LOXL2 LRP1 LRP5 LTBP2 MAP4 MAST2 MCAM MGAT4B MLXIPL MMP14 MXRA7 MXRA8 MYH9 MYO1C MYOF NAGLU NDST1 NFE2L1 NFIC NIBAN2 NID1 NOMO1 NOMO2 NT5E OGDH
OPTN OSMR PALM2AKAP2 PALMD PARVA PC PCOLCE2 PCYT2 PHLDB1 PLIN4 PLOD1 PLOD2 PLOD3 PNPLA2 PPP1R1A PRND PTPRB PTPRM PVR PXDC1 RAB11FIP5 RETSAT RRAS RRBP1 SAMD4A
SEC61A1 SEMA3G SEPTIN10 SERPINF1 SETD7 SH3D19 SH3PXD2A SHB SHC1 SIK2 SLC12A4 SLC39A13 SLC39A14 SLC39A7 SLC4A2 SMTN SNX33 SNX9 SORBS1 SORBS3 SPTBN1 SQSTM1 SRPX STBD1 SURF4
SYDE1 SYNJ2 SYNPO TAOK2 TEAD1 TGFBR2 TGFBR3 TIMP2 TMBIM1 TMEM37 TMEM63B TNFRSF12A TNS1 TNS2 TNS3 TPM2 TRAM2 TRARG1 TRIO TSPAN4 UBE3C WFS1 ZBTB47 ZHX3
